Organism: Saccharomyces cerevisiae S288C
Source: Gene Ontology annotations
Aspect: biological process
Evidence codes: IBA biological aspect of ancestor; IDA direct assay; IEA electronic annotation; IGI genetic interaction; IMP mutant phenotype; IPI physical interaction; ISS sequence or structural similarity

Genes annotated directly (19):
- ADD66 (Add66p): involved in, IGI with UMP1 PMID:17431397; IGI with PRE9 PMID:17431397; IMP PMID:17634286; IBA
- BLM10: involved in, IMP PMID:12973301; IGI with RPN2 PMID:17911101; IGI with PRE4 PMID:17911101
- ECM29 (Ecm29p): involved in, IDA PMID:20620957; IEA
- HSC82 (Hsp90 family chaperone HSC82): involved in, IMP PMID:12853471; IEA
- HSP82 (Hsp90 family chaperone HSP82): involved in, IDA PMID:12853471; IMP PMID:12853471; IEA
- IRC25 (Irc25p): involved in, IMP PMID:18260085; IMP PMID:18278055
- NOB1 (rRNA-binding endoribonuclease): involved in, IMP PMID:12502737; IPI with PNO1 PMID:12502737
- PBA1 (Pba1p): involved in, IGI with UMP1 PMID:17431397; IGI with PRE9 PMID:17431397; IEA; ISS PMID:17431397
- PNO1 (Pno1p): involved in, IMP PMID:12502737; IPI with NOB1 PMID:12502737
- POC4 (Poc4p): involved in, IMP PMID:18260085; IMP PMID:18278055
- PRE4: involved in, IGI with BLM10 PMID:17911101
- RPN10: involved in, IGI with RPN11 PMID:20941496
- RPN11: involved in, IMP PMID:20061387; IGI with RPN10 PMID:20941496
- RPN2: involved in, IGI with BLM10 PMID:17911101
- RPN6: involved in, IMP PMID:12486135; IMP PMID:15611133
- RPN9: involved in, IMP PMID:10490597
- SEM1: involved in, IMP PMID:19217412; IEA
- SPG5 (Spg5p): involved in, IMP PMID:22904326; IBA
- UMP1 (Ump1p): involved in, IGI with PRE7 PMID:17431397; IMP PMID:9491890; IEA; IBA

Further genes annotated to more specific terms (13):
TMA17, RPT6, RPT1, RPT5, HSM3, PRE2, RPN14, NAS2, RPT4, RPT3, NAS6, PRE9, RPT2

GO term: proteasome assembly
The aggregation, arrangement and bonding together of a mature, active proteasome complex.
Identifier: GO:0043248
Synonyms: proteasome complex assembly; proteasome maturation
Parent terms: is a protein-containing complex assembly
Child terms with annotated genes: proteasome regulatory particle assembly (11); proteasome core complex assembly (6)
